Organism: Homo sapiens
Source: Human Phenotype Ontology gene annotations

Genes with this phenotype in their diseases (4):
- ALDH3A2 (aldehyde dehydrogenase 3 family member A2): Sjogren-Larsson syndrome (OMIM:270200, 2/15)
- FBXW11 (F-box and WD repeat domain containing 11): neurodevelopmental, jaw, eye, and digital syndrome (OMIM:618914, 1/7)
- GALNT2 (polypeptide N-acetylgalactosaminyltransferase 2): congenital disorder of glycosylation, type iit (OMIM:618885, 1/7)
- H4C5 (H4 clustered histone 5): Tessadori-Van Haaften neurodevelopmental syndrome 3 (OMIM:619950, 1/17)

Phenotype: Alternating exotropia
A type of exotropia in which either eye may be used for fixation.
Identifier: HP:0031717
Synonyms: Alternating strabismus
Parent terms: is a Exotropia
